vesicle-mediated transport
Dictyostelium discoideum, Gene Ontology annotations

A cellular transport process in which transported substances are moved in membrane-bounded vesicles; transported substances are enclosed in the vesicle lumen or located in the vesicle membrane. The process begins with a step that directs a substance to the forming vesicle, and includes vesicle budding and coating. Vesicles are then targeted to, and fuse with, an acceptor membrane.

Identifier: GO:0016192
Synonyms: vesicle transport; vesicular transport
Parent terms: is a transport; is a cellular process
Child terms with annotated genes: exocytosis (60); receptor-mediated endocytosis (12); vesicle budding from membrane (14); vesicle fusion (45); endosome to lysosome transport (7); endosomal transport (77); vesicle cargo loading (7); SNARE complex disassembly (2); late endosome to vacuole transport (22); Golgi vesicle transport (109); plasma membrane to endosome transport (1); multivesicular body sorting pathway (16); vesicle uncoating (1); vesicle-mediated transport to the plasma membrane (27); contractile vacuole dissociation from plasma membrane (1)
Aspect: biological process
Evidence codes: IBA biological aspect of ancestor; IDA direct assay; IEA electronic annotation; ISS sequence or structural similarity; TAS traceable author statement

Genes annotated directly (27):
- act1 (hypothetical protein): involved in, TAS PMID:15726806
- act10 (hypothetical protein): involved in, TAS PMID:15726806
- act11 (hypothetical protein): involved in, TAS PMID:15726806
- act12 (hypothetical protein): involved in, TAS PMID:15726806
- act13 (hypothetical protein): involved in, TAS PMID:15726806
- act14 (hypothetical protein): involved in, TAS PMID:15726806
- act15 (hypothetical protein): involved in, TAS PMID:15726806
- act16 (hypothetical protein): involved in, TAS PMID:15726806
- act19 (hypothetical protein): involved in, TAS PMID:15726806
- act2 (hypothetical protein): involved in, TAS PMID:15726806
- act20 (hypothetical protein): involved in, TAS PMID:15726806
- act21 (hypothetical protein): involved in, TAS PMID:15726806
- act4 (hypothetical protein): involved in, TAS PMID:15726806
- act5 (hypothetical protein): involved in, TAS PMID:15726806
- act6 (hypothetical protein): involved in, TAS PMID:15726806
- act7 (hypothetical protein): involved in, TAS PMID:15726806
- act8 (hypothetical protein): involved in, TAS PMID:15726806
- act9 (hypothetical protein): involved in, TAS PMID:15726806
- arpA (actin related protein 1): involved in, IDA PMID:15496465; IEA
- syn7A (syntaxin 7): involved in, IDA PMID:12175335; IEA
- syn7B (hypothetical protein): acts upstream of or within, ISS PMID:12175335 | involved in, IEA
- vamp7A (longin domain-containing protein): involved in, IEA; ISS PMID:10888671
- vps11 (7-fold repeat in clathrin and VPS proteins repeat-containing protein): acts upstream of or within, ISS | involved in, IEA
- vps16 (hypothetical protein): acts upstream of or within, ISS
- vps18 (7-fold repeat in clathrin and VPS proteins repeat-containing protein): acts upstream of or within, ISS | involved in, IEA
- vps33 (Sec1-like family protein): acts upstream of or within, ISS | involved in, IEA; IBA
- vti1A (v-SNARE family protein): involved in, IDA PMID:12175335; IEA

Genes annotated directly: involved in, IEA (79):
- act26 (hypothetical protein)
- act29 (hypothetical protein)
- act32 (hypothetical protein)
- ap1b1 (adaptor-related protein complex 1, beta 1 subunit)
- ap1g1 (AP-1 complex gamma 1 subunit)
- ap2a1-1 (adaptor-related protein complex 2, alpha subunit)
- ap2a1-2 (adaptor-related protein complex 2, alpha subunit)
- ap3b-1 (beta adaptin)
- ap3b-2 (beta adaptin)
- ap3d1 (adaptor-related protein complex 3, delta 1 subunit)
- ap4b1 (adaptor-related protein complex 4, beta 1 subunit)
- ap4e1 (adaptin N-terminal domain-containing protein)
- apm1 (clathrin-adaptor medium chain AP-1)
- apm2 (clathrin-adaptor medium chain AP-2)
- apm3 (clathrin-adaptor medium chain AP-3)
- apm4 (clathrin-adaptor medium chain AP-4)
- arpD (actin related protein 4)
- arpE (actin related protein 5)
- arpF (actin related protein 6)
- chcA (clathrin heavy chain)
- clc (clathrin light chain)
- clmA (ANTH domain-containing protein)
- copA (WD40 repeat-containing protein)
- copB (adaptin N-terminal domain-containing protein)
- copB2 (WD40 repeat-containing protein)
- copG (adaptin N-terminal domain-containing protein)
- DDB_G0267590 (GRAM domain-containing protein)
- DDB_G0268126 (hypothetical protein)
- DDB_G0268452 (v-SNARE family protein)
- DDB_G0269942 (hypothetical protein)
- DDB_G0270698 (hypothetical protein)
- DDB_G0271844 (Phox domain-containing protein)
- DDB_G0272038 (vacuolar sorting protein 9 domain-containing protein)
- DDB_G0273467 (hypothetical protein)
- DDB_G0273579 (hypothetical protein)
- DDB_G0276515 (hypothetical protein)
- DDB_G0277663 (hypothetical protein)
- DDB_G0278181 (RabGAP/TBC domain-containing protein)
- DDB_G0279731 (hypothetical protein)
- DDB_G0279785 (hypothetical protein)
- DDB_G0279937 (hypothetical protein)
- DDB_G0280165 (vacuolar sorting protein 9 domain-containing protein)
- DDB_G0280955 (RabGAP/TBC domain-containing protein)
- DDB_G0282303 (RabGAP/TBC domain-containing protein)
- DDB_G0282575 (RabGAP/TBC domain-containing protein)
- DDB_G0283055 (RabGAP/TBC domain-containing protein)
- DDB_G0284133 (hypothetical protein)
- DDB_G0285073 (vacuolar sorting protein 9 domain-containing protein)
- DDB_G0285975 (hypothetical protein)
- DDB_G0286137 (hypothetical protein)
- DDB_G0287163 (hypothetical protein)
- DDB_G0287379 (RabGAP/TBC domain-containing protein)
- DDB_G0289495 (vacuolar sorting protein 9 domain-containing protein)
- DDB_G0289571 (hypothetical protein)
- DDB_G0290341 (hypothetical protein)
- DDB_G0291055 (hypothetical protein)
- DDB_G0291115 (RasGTPase-activating protein)
- golt1 (golgi transport protein 1)
- mon1 (DUF254 family protein)
- phgA (RabGAP/TBC domain-containing protein)
- rab32A (Rab GTPase)
- rab32B (Rab GTPase)
- rabZ (Rab GTPase)
- scfd1 (Sec1-like family protein)
- sybA (synaptobrevin domain-containing protein)
- sybB (synaptobrevin domain-containing protein)
- syn10 (hypothetical protein)
- syn16A (t-SNARE family protein)
- syn16B (t-SNARE family protein)
- syn1A (t-SNARE family protein)
- syn1B (t-SNARE family protein)
- syn5 (t-SNARE family protein)
- syn6 (hypothetical protein)
- trappc4 (trafficking protein particle complex subunit 4)
- vamp7B (longin domain-containing protein)
- vps32 (SNF7 family protein)
- vps39 (citron-like domain-containing protein)
- vps41 (7-fold repeat in clathrin and VPS proteins repeat-containing protein)
- yipf1 (Yip1 domain-containing protein)

Genes annotated directly: involved in, IBA (58):
DDB_G0282647, rab2A, DDB_G0276319, rabQ, DDB_G0286703, DDB_G0292622, DDB_G0282653, DDB_G0268034, DDB_G0272486, DDB_G0271086, DDB_G0292332, rabT1, DDB_G0278461, rab4, rabO, rab2B, DDB_G0274301, pmpA, arrC, rabG2, DDB_G0268384, DDB_G0268704, arrB, DDB_G0294583, arrE,
ap4s1, arrK, rabG1, arl1, arl5, DDB_G0274775, DDB_G0273101, cdk5, arrL, DDB_G0290369, arrA, tsg101, rabT2, rabH, arfA, arrH, DDB_G0273831, DDB_G0275795, ap3s1, DDB_G0290771, arrD, DDB_G0294577, arrJ, DDB_G0278443, DDB_G0280143,
DDB_G0281235, DDB_G0294569, arrF, DDB_G0279241, rab32D, rabR, DDB_G0281859, rsmN

Genes annotated directly: involved in, IEA; IBA (9):
vps45, ap1s1, sec1, scfd2, DDB_G0282017, ap2s1, ap1s2, DDB_G0276239, DDB_G0288589

Further genes annotated to more specific terms (226):
DDB_G0287325, exoc8, rabggta, DDB_G0279649, DDB_G0275765, rtoA, cpras1, DDB_G0285113, DDB_G0270428, sir2A, rer1, exoc5, DDB_G0291161, sec24l, DDB_G0278643, scrA, DDB_G0277997, sec31, tom1, rabM, atg6B, DDB_G0285813, DDB_G0290629, lvsA, tmem50,
rabK1, DG1104, dnajc13, DDB_G0287445, empB, sarB, DDB_G0278227, DDB_G0279477, rab7B, mgp1, bloc1s2, cnrF, vps52C, spiA, vps2A, trappc3, DDB_G0286167, DDB_G0283001, vps55, DDB_G0278601, ctsD, cog5, DDB_G0289943, arcB, DDB_G0292680,
DDB_G0282873, DDB_G0276447, cln5, DDB_G0281693, DDB_G0293128, copE, DDB_G0283369, vwkA, pip5k3, commd1, vps5, tmem115, DDB_G0284213, rab7A, racH, DDB_G0285655, proB, DDB_G0274805, tstD, atg6A, gxcB, DDB_G0280921, sec20, vmp1, vps15,
trappc10-2, yipf5, DDB_G0282977, DDB_G0282421, DDB_G0282861, DDB_G0271968, p2xA, DDB_G0281709, cpnA, DDB_G0274803, tipC, DDB_G0281891, vps26, vps4, exoc3, DDB_G0289909, snpA, DDB_G0293086, copZ1, rab8B, sec24, DDB_G0273951, DDB_G0283011, DDB_G0273473, DG1122,
vps20, arcC, exoc6, DDB_G0267948, cog2, DDB_G0271044, DG1039, vacB, vps24, vps35, DDB_G0277133, vps54, sort1, adcC, scdA, DDB_G0285365, wimA, DDB_G0276227, cog3, rabK3, vps29, sec23, DDB_G0275889, DDB_G0283355, atp9b,
DDB_G0281429, rabX, DDB_G0286735, syn8A, vps46, proA, DDB_G0285711, cog6, DDB_G0284973, DDB_G0285901, DDB_G0273559, exoc7, exoc1, bloc1s1, vps52A, vps22, DDB_G0272999, DDB_G0294571, arcD, empC, rabif, vti1B, vps2B, DDB_G0271388, trappc2l,
ergic3, DDB_G0281627, DDB_G0292878, rabL, DDB_G0293106, cpras2, DDB_G0272600, rabK2, DDB_G0291374, arcA, DDB_G0288569, arpC, exoc4, arpB, vps60, vps36, ykt6, vps8, DDB_G0285943, vps25, DDB_G0271088, nsfA, trappc2, vps28, DDB_G0278709,
adcB, rab14, DDB_G0282209, DDB_G0275331, rabV, arfrp1, alxA, yipf6, DDB_G0269368, exoc2, phg1a, trappc10-1, DDB_G0281353, wdr91, empA, syn8B, DDB_G0276221, DDB_G0268702, DDB_G0283831, sarA, DDB_G0279509, cog4, DDB_G0293712, rab11A, DDB_G0279479,
rabN1, myoA, cog1, prpf4B, DDB_G0282233, myoB, vps52B, rabJ, DDB_G0268320, DDB_G0292396, mgp2, rabP, lvsB, rabN2, DDB_G0286811, DDB_G0270150, rab8A, arcE, rab6, vta1, Dd5P4, DDB_G0270040, DDB_G0293284, DDB_G0280993, sec13,
DDB_G0292148
